cellular response to fluid shear stress
Bos taurus, Gene Ontology annotations

Any process that results in a change in state or activity of a cell (in terms of movement, secretion, enzyme production, gene expression, etc.) as a result of a fluid shear stress stimulus. Fluid shear stress is the force acting on an object in a system where the fluid is moving across a solid surface.

Identifier: GO:0071498
Parent terms: is a cellular response to stress; is a response to fluid shear stress
Child terms with annotated genes: cellular response to laminar fluid shear stress (7); vascular endothelial cell response to fluid shear stress (1)
Aspect: biological process
Evidence codes: IEA electronic annotation; ISS sequence or structural similarity

Genes annotated directly (7):
- HDAC3 (histone deacetylase 3): involved in, IEA
- KLF2 (KLF transcription factor 2): involved in, IEA
- MEF2C (myocyte enhancer factor 2C): involved in, ISS
- MTSS1 (MTSS I-BAR domain containing 1): involved in, ISS
- NFE2L2 (NFE2 like bZIP transcription factor 2): involved in, IEA; ISS
- PKD2 (polycystin 2, transient receptor potential cation channel): involved in, IEA
- XBP1 (X-box binding protein 1): involved in, ISS

Further genes annotated to more specific terms (5):
MAPK7, KLF4, ASS1, SOCS5, NOS3
